Organism: Danio rerio
Source: Gene Ontology annotations
Aspect: molecular function
Evidence codes: IBA biological aspect of ancestor; IEA electronic annotation

Genes annotated directly (3):
- ampd2b: enables, IEA; IBA
- ampd2a: enables, IEA; IBA
- ampd3a: enables, IEA; IBA

GO term: AMP deaminase activity
Catalysis of the reaction: AMP + H2O = IMP + NH4+.
Identifier: GO:0003876
Synonyms: adenylate deaminase reaction
Parent terms: is a adenosine-phosphate deaminase activity
